Influenza A virus (A/lvPR8/34(H1N1)): curated Gene Ontology annotations
Source: UniProt-GOA
Evidence codes: IDA direct assay; IPI physical interaction

protein export from nucleus (biological process, GO:0006611)
- NS2 (Nuclear export protein): involved in, IDA PMID:9427762

protein binding (molecular function, GO:0005515)
- NS2: enables, IPI with UniProtKB:P49686, UniProtKB:P52594, UniProtKB:Q02629, UniProtKB:Q02630 PMID:9427762
